Organism: Homo sapiens
Source: DisGeNET, all sources
Class: Pathologic Function

Score 0.3 or more (8):
CACNA1C, DSP, LMNA, TMEM43, NKX2-5, MYBPC3, TNNT2, PPP1R13L

Score 0.1 to 0.3 (117):
KCNH2, SCN5A, CACNA2D1, KCNE1, KCNQ1, NOS1AP, ACADL, ACADVL, ACYP2, PARP4, AKT1, ANK2, APOB, ABCC6, ATF1, CALM1, CALM2, CALM3, CASQ2, CAV3, CHRNB4, CPT1A, DES, DSC2, DSG2,
DTNA, ELN, EMD, EYA4, ESR1, FGFR3, FHL1, GNAI2, GRIA1, GTF2I, HLA-B, JUP, KCNJ2, KCNJ5, LDLR, LIMK1, LRP6, MT-CO1, MT-CO2, MT-CO3, MT-ND1, MT-ND4, MT-ND5, MT-ND6, MT-TF,
MT-TH, MT-TL1, MT-TQ, MT-TS1, MT-TS2, MT-TW, MYH6, MYH7, MYL3, ENPP1, PKP2, PLN, PTEN, RFC2, RYR2, SCN4B, SCN10A, SNTA1, TGFB3, TNNI3, WAS, WIPF1, CLIP2, CSRP3, AP1G2,
BAZ1B, CRLF1, GTF2IRD1, KCNE2, HCN4, AKAP9, IKZF1, TRDN, ZNF365, RAB3GAP1, SYNE2, SYNE1, ZFPM2, CLCF1, NGEF, LDLRAP1, ABCA12, PTPN22, TBL2, ACAD9, BAZ2B, PLCE1, PRKAG2, TRPM4, ABCG5,
ABCG8, ZRANB3, MAML2, TANC1, DEGS2, DNAJC19, ALG10B, ZNF385B, UPP2, MARCHF10, ARL5B, TECRL, PCSK9, RBM20, KCTD1, TPTE2P6, CEP85L

Score below 0.1, mostly text-mined (8):
- ADRA2B (adrenoceptor alpha 2B)
- ADRB2 (adrenoceptor beta 2)
- CACNB2 (calcium voltage-gated channel auxiliary subunit beta 2)
- IL18 (interleukin 18)
- KCNJ11 (potassium inwardly rectifying channel subfamily J member 11)
- LIPC (lipase C, hepatic type)
- ROCK1 (Rho associated coiled-coil containing protein kinase 1)
- ROCK2 (Rho associated coiled-coil containing protein kinase 2)

Disease: Sudden Cardiac Death
UMLS: C0085298
